# Eosinophilic pustular folliculitis

Organism: Homo sapiens
Source: Enrichr library Rare Diseases AutoRIF ARCHS4 Predictions
Set type: genes associated with a disease
Resource: https://amp.pharm.mssm.edu/geneshot/

Genes (200):
ACP5, ACSL1, ADA2, ADAM8, ADCY7, ADGRE2, ADORA2A, AMPD3, ANXA11, AOAH, AP5B1, APOBR, ARAP1, ARHGAP27, ARHGAP30, ARHGAP31, ARHGAP4, ARRB2, BCL3, C1QA, C1QC, C3AR1, C5AR1, CAPG, CCR1,
CCR5, CD14, CD163, CD4, CD53, CD68, CD86, CEBPB, CMKLR1, CREG1, CSF1R, CSF2RB, CTSB, CTSD, CTSH, CTSS, CTSZ, CXCL16, CYBA, CYBB, CYTH1, CYTH4, DHX58, EFHD2, EHBP1L1,
EHD1, ELF4, ELL, EMILIN2, FCER1G, FCGR2B, FCGRT, FERMT3, FGR, FLVCR2, FMNL1, FOLR2, FPR3, FTL, FURIN, GAA, GBP2, GLIPR2, GM2A, GMIP, GNAI2, GPR84, GPSM3, GRAMD1A, GRN,
HCK, HCLS1, HK3, HLA-A, HLA-B, HLA-DRB1, HLA-E, IFI30, IFNGR2, IL10RA, IL17RA, IL1RN, IRF5, ITGAM, ITGAX, KCNK13, KCNQ1, LAPTM5, LCP2, LGALS9, LGMN, LILRA6, LILRB1, LILRB2, LILRB3,
LILRB4, LILRB5, LITAF, LRRC25, LSP1, LYN, MAN2B1, METRNL, MGAT1, MMP19, MMP9, MOB3C, MPEG1, MSC, MYO1F, MYO1G, MYO9B, NCF1, NCF1C, NCF2, NCF4, NCKAP1L, NFAM1, NFKB2, NFKBIE,
NINJ1, NOD2, NPL, OGFR, OSCAR, PFKFB3, PIK3AP1, PIK3R5, PILRA, PLAUR, PLCB2, PLEKHO1, PLEKHO2, PPM1M, PPP1R18, PRKCD, PSAP, PTAFR, PTPRE, RAB7B, RAPGEF1, RASSF5, RELB, RHOG, RIN3,
RNASE1, RNF19B, RPS6KA1, SBNO2, SECTM1, SH3BP1, SIGLEC1, SIGLEC9, SIRPA, SLAMF8, SLC15A3, SLC2A6, SLC43A2, SLC49A3, SLC8B1, SMAP2, SPI1, SQOR, STAB1, STAT5A, STAT6, STK40, STX11, STXBP2, TAP1,
TBXAS1, TCIRG1, TGFB1, THEMIS2, TICAM1, TLR2, TLR8, TMEM127, TNFAIP2, TNFRSF14, TNFRSF1B, TNFSF13, TNIP1, TOM1, TPP1, TRAF1, TYMP, TYROBP, UNC93B1, VASP, VAV1, VSIG4, VSIR, WAS, ZC3H12A
